# Prostate_Floryk05_17genes

Organism: Homo sapiens
Source: GeneSigDB
Tissue: Prostate
Study organism: Human
Platform: affy_U133Plus2
Source paper: PMID 16357169, SuppTable31

SuppTable 3. Common down-regulated genes at 12 h of TB and MPA treatment

Genes (15):
AVPR2, PHF14, CCNB1, ZNF599, TOP2A, NR2C2, LMNB1, TMPO, SMAD1, NR2F1, AL139022.1, HAS2, BHLHE41, SRSF8, HJV
